NLRP14 (Homo sapiens): relations recorded in curated interaction databases

NLRP14 interacts with MECOM (BioGRID) [PMID 26344197]; NEK4 (IntAct/BioGRID) [PMID 25798074].